PMC7748218 F6
Homo sapiens, Enrichr library PFOCR Pathways 2023

Study: PMC7748218
Set type: genes read from a pathway figure of a published paper
Resource: https://pfocr.wikipathways.org/

Genes (12):
ADAM10, BAD, CXCL16, CXCR6, EGF, GSK3B, HIF1A, IMPACT, JUN, MYC, STAT3, TGFB1
